# PMC4338781 F4

Organism: Homo sapiens
Source: Enrichr library PFOCR Pathways 2023
Set type: genes read from a pathway figure of a published paper
Resource: https://pfocr.wikipathways.org/

Genes (13):
RPS6, RICTOR, ATG13, PCX, INSR, TSC2, IRS1, EIF4B, MTOR, PC, ULK1, TSC1, ELF3

Study: PMC4338781
